Organism: Homo sapiens
Source: ChEA3 tissue library, pancreas
Content: genes co-expressed with the factor in samples of this tissue

Co-expressed genes (300):
ADAT3, E4F1, REXO1, SELENOO, DCAF15, TSEN54, MPND, POLRMT, ZNF205, SIRT6, MAP2K7, KMT2B, MIER2, CC2D1A, RFX1, SF3A2, HDAC10, DUS3L, CEP131, CACTIN, TRABD, UBALD1, RABEP2, ATP13A1, UCKL1,
STK11, ZGPAT, CDC37, MBD3, SPRN, FAAP100, TMEM161A, PNKP, CAPN10, HGS, FBXW5, CSNK1G2, SIRT7, DGKQ, TUBGCP2, TRMT1, DUS1L, PCSK4, CCDC9, DHX34, SPATA20, SPPL2B, ZFTRAF1, XAB2, INO80E,
HSF1, TRMT2A, ZNF517, BTBD2, OPLAH, PRR5, FZR1, NECAB3, ZDHHC8, BRAT1, APBA3, MTA1, TMEM259, BRF1, RABL6, ABCB8, RAB40C, INTS11, GAK, TBC1D17, IGHMBP2, KIFC2, DGAT1, MROH1, TRAF2,
SHARPIN, PFKL, CABIN1, MNT, ANAPC2, RFNG, TSNARE1, CLASRP, WASH3P, IDUA, WASH7P, SNAPC4, LRRC14, DDX51, STAG3L1, RECQL5, TEPSIN, SLC26A6, NCLN, EVI5L, ADCK5, LRSAM1, LMF2, INO80B, MAP3K11,
ZNF444, GLI4, PRR12, ELMO3, ALDH16A1, TRIM11, DOCK6, MIGA2, LRRC45, KRI1, PHRF1, SIGIRR, FBXL6, ESRRA, NOXA1, KLHL17, STK25, C1orf159, MUTYH, SCAMP4, RHOT2, ZNF282, INPP5E, FASTK, ASCC2,
ZNF513, ABHD17A, FKBP8, PIDD1, MIIP, PRR22, PACS2, ZMIZ2, CTDSP1, MIB2, MED25, MED16, PPIL2, SCRIB, PRR14, LIME1, TNK1, ANGPTL8, STK11IP, NELFA, DNM2, WDR24, SLC29A2, KMT5C, RP11-274B21.3,
GSDMD, CARD10, PPP1R16A, CAPN15, LLGL2, ADAMTS13, NDOR1, OGFR, ARRDC1, EML3, STXBP2, TUBGCP6, MZF1, TAFAZZIN, WDR81, CTBP1, ARHGEF16, P2RY11, SUGP1, WASHC1, PICK1, ZNF707, CDK11B, MED15, CYP2D7,
CXXC1, RNF31, DTX2P1, ABHD14A-ACY1, ARHGEF1, NEURL4, POLM, ANKRD11, ZBTB7A, TYK2, ZC3H3, NFKB2, TRAPPC14, SNRNP70, HEXD, SYMPK, ZNF335, ABCA7, GGA1, LZTS2, POLL, SAMD1, DENND6B, ZNF276, ZBTB48,
LPAR2, FHOD1, AGAP3, ZNF316, SBNO2, SH2B1, YJU2B, TMEM86B, TOP3B, ZNF692, MTG2, AXIN1, ATG4D, TONSL, SIN3B, RNF126, SLC26A1, ASPSCR1, MYL5, PTOV1, AP3D1, CRACR2B, LRRC56, DGKZ, DENND4B,
SULT1A3, PNPLA2, ADAMTSL5, RNPEPL1, MST1R, TMUB1, HMG20B, BICRA, PLD2, PIGQ, FBF1, PRPF40B, TRMT61A, SIX5, PPP1R12C, WASH2P, SGSM3, TMCO4, CPSF1, ARHGAP39, ZFP41, ZNF668, ZNF579, AC093838.4, TSC22D4,
AKAP17A, SBF1, MYO9B, LRFN4, LIPE, FAM3A, TECPR1, EPN1, ATG2A, CICP14, SCNN1D, SH3GLB2, GRAMD1A, FHIP2B, GATD1, ENGASE, DVL1, FLYWCH1, CROCC, PRICKLE3, CLCN7, LZTR1, FBXO46, SAMD10, NFKBID,
NBEAL2, PLEKHN1, ZNF865, RTEL1, ABTB1, GRK2, RPUSD1, RDH13, MFSD12, ANKMY1, TRPM4, FCSK, TBC1D10B, FO538757.1, CIAO3, ASL, MRI1, TRMU, SMARCA4, CCHCR1, CHMP1A, ATAD3B, NADK, NPEPL1, TRIOBP

Transcription factor: ZNF653 (zinc finger protein 653)
